Organism: Homo sapiens
Source: Harmonizome dataset DepMap CRISPR Gene Dependency
Set type: cell line
Association: gene-cell line associations by sensitivity of cell line to gene knockdown
Measurement: relative cell proliferation

Genes (378):
RAI14, ARHGEF12, SLC2A2, PARP16, CYP1A2, RARRES2, ZCCHC2, RAB42, ASB7, EPSTI1, GARIN3, LPAR1, ARSI, NHLH2, TMEM239, ZNF699, CYTH2, STX12, C1QTNF2, PIAS4, IFNA17, SLC25A2, PGLYRP3, FLYWCH2, GIMAP1,
PINX1, HROB, CCDC106, COX8C, PLTP, MDC1, H3-5, IGFALS, LRRC47, ZDHHC5, B3GALT4, SOBP, WASHC4, RFFL, PDE8B, ITGAE, PGM5, PLCH1, SRC, SNCB, ALKBH1, ZNF697, SLC6A6, LMCD1, LIG4,
MTRR, UCHL3, BEND4, OR2B2, OR4F6, HEATR6, FOXB2, C1orf226, PLEK, ATRN, YIF1B, RIC8A, FGF10, ELOVL3, PIN4, KIF21A, SGO2, KIAA1217, PTCRA, PARD3, TGM3, H2AC1, PPP2R5C, RASSF8, HOXA3,
TMC1, DUSP6, SGCE, OR51I2, OR4K15, SIRPB2, GNG12, IQCF6, PAX8, ADNP, CMTR2, SEPHS1, COMMD4, MGLL, RAB35, FAM167A, CYP8B1, CNRIP1, PRM2, TRIM40, PDE6G, TNS3, COL1A1, SIRT6, SLC39A14,
OGFOD1, SUMO1, H4C6, COMMD3, ZNF536, SUSD4, HORMAD2, OVOL2, TBX21, DLL3, LEFTY1, CDYL2, KRT72, MUCL1, CPPED1, CARMIL2, IL16, PDIA3, TRABD, HOXC12, GZMH, TPRX1, SLC35G3, MOBP, OR9K2,
EIF4E1B, RENBP, RAD51B, CPNE7, PRRT4, CNTNAP3, NEK2, KLHDC8A, IFTAP, SOX5, CCND2, PDK2, ITGB3, LMF2, FRG2C, SMTNL2, WDR89, DYNC1LI2, LDB3, GNL1, S100A11, GAB1, OR6C3, SYT5, EVA1C,
HOXA6, PYGB, WNT11, OR10G3, NFE2L2, PAN2, TMEM119, OCM2, PDS5B, DDX31, OCM, TMEM144, IFNA21, GPC2, CPQ, RASA4B, USP32, ACTL6B, TDP2, HADHA, KIF2C, TTC14, AQP12B, CTH, LCN10,
HNF1B, PARVB, ZKSCAN2, ACD, CCDC93, PCDH20, HLA-DMB, VTCN1, H1-7, RADIL, OLIG3, TRAPPC6B, SND1, F3, PPME1, RIPOR3, KRTAP8-1, CSF1R, CXCR5, SMR3A, HAPLN1, PSPH, DCPS, RHNO1, PAK2,
PPY, STT3B, ASB17, HSPA1L, TAC3, WFDC8, GJD4, NEUROD2, PHETA1, XAGE5, NMNAT3, CLDN6, RNF183, ACP3, EFHB, PRKCI, RBM46, SNX31, ZC3H6, FBXL7, SLC7A14, DLG5, RAB20, CYP26A1, GSK3A,
ATMIN, ZBED4, TMT1A, CDRT15L2, CKAP2, KCTD9, OR10A4, ADAMTS2, HES6, AEN, GANAB, OR2L5, PDE8A, CDH5, MEX3C, RASA4, IFITM2, MMP28, ASNS, KRTAP13-4, PAXIP1, VSX2, XPR1, ZWILCH, FAM117A,
ADRM1, SNAP29, C19orf12, TGFBRAP1, PARN, PIGU, TMEM278, GHSR, VPS8, PUM3, CBX7, ZNF546, ABL1, ATF7, DIXDC1, TNF, KLHL13, BARHL2, ALPI, ZC3H3, TMEM74B, MBOAT4, DMBX1, APOBEC1, TRIP12,
ZNF736, HCFC1R1, CSK, PER2, CD86, FAM171A2, HTR5A, ARL10, NFAT5, PXN, FOXE3, H2BC14, CUEDC1, SLX9, B3GNT2, KLF1, HVCN1, ZNF208, PPP2R2A, MMACHC, SMCO4, WASHC5, IL36A, GPR137, HSPA14,
PPM1G, TFAP2D, ZNF213, SYNE4, CGREF1, HTR7, CAPZA1, OR11H6, TEDC1, CNTNAP5, ARID5B, MICALL1, ENO2, EPO, H4C5, DNAL4, H2BC3, TAGLN3, CHRM2, TMEM97, COL2A1, EPHA8, MISP, DND1, NT5C3B,
EEF1A2, PROKR1, CD1E, KCNK4, CCNT1, TNNT3, TMEM270, DCUN1D2, RAMP2, TIPARP, GFRA3, UBALD1, GLI2, CDH2, RNF114, PPP6R3, ACTG2, OR7G1, JHY, CHRNB4, WASHC2C, GUCY2D, OGDHL, VAMP1, GIMAP6,
CABP4, CIB4, FRZB, RRAGD, SCG2, BCL2L11, GOLGA6D, TET3, NRSN2, PKN2, ABHD17A, CENPP, BPIFA3, SPANXN3, SPATA16, FTSJ1, LOXL3, DCTN1, COL9A1, CBS, DCAF4, CNPY4, ACOT12, CLDN4, ZNF705B,
LMX1A, ZBTB34, PRKAR1A

Gene list: 253J
Bladder Urothelial Carcinoma cell line (Cancer Dependency Map)
Link: https://depmap.org/portal/cell_line/ACH-000011
